Gene set: GOCC_DENDRITIC_SPINE_MEMBRANE
Species: Homo sapiens
Database: MSigDB 2026.2.Hs, GO cellular component
Description: dendritic spine membrane
Exact source: GO:0032591

Members (19):
- ATP2B2 (ATPase plasma membrane Ca2+ transporting 2)
- ATP6AP2 (ATPase H+ transporting accessory protein 2)
- CLCN2 (chloride voltage-gated channel 2)
- DAGLA (diacylglycerol lipase alpha)
- DDN (dendrin)
- DRD1 (dopamine receptor D1)
- GPER1 (G protein-coupled estrogen receptor 1)
- GRIA1 (glutamate ionotropic receptor AMPA type subunit 1)
- ICAM5 (intercellular adhesion molecule 5)
- KCNC3 (potassium voltage-gated channel subfamily C member 3)
- LRRC4C (leucine rich repeat containing 4C)
- PPP1R9B (protein phosphatase 1 regulatory subunit 9B)
- SHISA6 (shisa family member 6)
- SHISA7 (shisa family member 7)
- SHISA8 (shisa family member 8)
- SHISA9 (shisa family member 9)
- SLC9A5 (solute carrier family 9 member A5)
- TACR3 (tachykinin receptor 3)
- TRPV1 (transient receptor potential cation channel subfamily V member 1)
